Transcription factor: POU1F1 (POU class 1 homeobox 1)
Species: Homo sapiens
Database: ChEA3 tissue library, colon
Content: genes co-expressed with the factor in samples of this tissue

Co-expressed genes (300):
RP11-959F10.4, IFNA6, RPL23AP80, RPS3AP2, TMEM202, RP11-30P6.1, OR2U2P, RP1-154J13.2, RP11-18O15.1, RP11-162I7.2, RP5-1092L12.2, RP11-14J7.7, OR9I3P, AC000077.2, MTND1P26, OR2B3, FTLP18, SLC20A1P2, OR5T1, CTC-280C13.1, RP11-428I12.1, RPSAP35, GSG1L2, OR6R1P, RP11-326A19.2,
RP11-44N17.2, RP1-72A23.1, OR4C48P, RP1-274L7.3, IFNWP5, COPS8P3, PABPC1P9, GMCL2, AC013439.4, RP3-419C19.3, RP11-317G22.2, OR8H2, KLF4P1, OR4A16, CTC-311G1.2, BUD31P1, CHCHD2P5, RP11-1059L18.1, NARS1P2, TAS2R16, DYDC2, RPSAP22, RP11-15D14.2, MTND2P26, RP3-378P9.2,
RP11-556O9.4, RP11-360K13.2, ICE2P1, RP11-542E6.3, RP11-163O19.11, NDUFA5P1, CUL1P1, CTD-2183H9.3, RP11-967K21.2, GCSHP2, MTND1P2, VENTXP7, RP11-313I2.7, PSMB7P1, FCF1P6, GPR148, RP11-203I16.7, RPS12P10, AC008746.10, OR5H7P, TRIAP1P1, OR5G1P, DEFB106B, RP11-744J10.2, RP11-737F10.1,
RPL21P43, GRPEL2P1, NEK4P3, RP11-56P9.11, MTND4P8, NANOGNBP2, MRPS17P3, GYG1P2, CHCT1, SPZ1, VN1R64P, CNN2P2, EEF1A1P40, MTND2P15, HIGD1AP2, AC112220.2, RP11-386B1.1, RP11-747E23.1, CTD-3233P19.8, ZNF840P, GJE1, OR10Q2P, RP11-98E6.1, POU5F1P7, OR5AN2P,
HMGB1P25, DUTP8, GTF3AP6, PIEZO1P2, OR1J1, RPL34P3, RPL21P54, SPATA31A1, RP11-360A9.3, TRAV7, OR6Y1, RP4-560B9.6, RP11-9G10.1, OOSP1P2, RP11-189G24.2, AP000936.5, OR4K12P, RP11-59K5.1, ANKRD20A10P, OR8J1, TUBB8P2, CTC-457E21.4, RP11-564C24.1, ETF1P3, MRPS21P6,
RP11-390F10.3, RP11-468N14.12, FRG2DP, SYT6, RP11-626I20.2, RP11-795A2.3, OR10AK1P, DUX4L35, GTF2IP22, RPL21P133, RP11-167P22.5, SAMD7, KATNBL1P1, DDX10P1, DPPA2P2, POU5F1P6, RP11-289E15.1, ELOCP3, RP11-169D4.3, H2BW1, RP11-118B18.3, OR2B7P, CTD-2119L1.1, AC005758.1, AP000648.3,
RPS28P8, CH17-13I23.1, RP11-580P21.1, RP3-474G15.1, GLT6D1, AC023128.2, MTCO1P5, PIGPP4, HSPE1P14, RPL7AP69, SYCN, RP11-843B15.1, SIGLEC31P, RP11-597K23.1, RP11-95P2.4, OR2D2, RP11-255M6.1, PRAMEF10, RP11-200A13.3, RP11-204M4.1, DEFB134, FRG2FP, OR55B1P, RP11-405F3.2, RP1-128M12.3,
RP4-725K1.1, RP11-215I16.1, RP11-166J22.1, SAGE4P, BNIP3P38, NDUFS6P1, CTD-2542C24.3, RP11-51C14.1, RP11-375N9.2, RP11-218D6.3, RPL17P35, OR4D6, CLNS1AP1, GLYATL1B, OR2B6, OR3A2, ACTR6P1, NIFKP1, LPCAT2BP, DEFB104B, RP11-140C5.3, NEK2P2, RP11-757C15.4, OR2U1P, PSMA6P3,
AC009313.2, HSPA8P20, FAT1P1, RP5-878I13.2, EXOGP1, NDUFB5P2, UQCRBP3, AC128677.3, RP11-776K3.1, ATP5F1AP4, AKAP4, GKN3P, MRE11P1, AC010731.6, RP4-813F11.3, AC002984.2, GEMIN2P2, RP11-540B6.2, CTD-2117L12.3, PRAMEF35P, COX5BP8, RP11-160A9.3, RP11-1100L3.4, RP11-166N6.3, RP11-325K19.3,
RP11-488I4.2, RPSAP23, RP11-179G8.1, FRG2MP, DUTP1, RP11-286H14.2, OR4A12P, RP11-1394O16.1, SPMIP7, MTND2P18, BTBD10P1, OR5F1, DEFB104A, RP11-185O21.1, TPTE2P3, RP11-119F7.6, RP11-302K17.3, AC011242.5, C22orf31, RP11-522B15.1, FYTTD1P1, CSN2, UBE2V1P6, RP11-665E10.5, RPS3AP14,
RP5-1033H2.1, RP3-522P13.2, C5orf47, CTD-3018O17.6, RP11-697E2.9, MRPS18BP2, RP11-432M8.10, FAM90A28P, HYAL6P, RP11-129I12.3, SPINT5P, CYP2G2P, RP11-109G23.1, MBD3L4, RP11-39H3.1, RP11-429P7.1, MEMO1P3, AC018693.5, CTD-2299I21.1, RP13-52K8.1, RPL35AP35, KRTAP13-1, CTD-2613O8.1, RP11-72I8.2, RP11-72M10.7,
RPL12P34, HSD3BP3, RP11-299A16.1, RP11-1072C15.7, AC074375.1, RP11-138H8.4, RP1-32I10.11, AC097359.2, CTC-490E21.12, AC019178.3, RP11-379B18.1, RP11-659G9.1, OR5F2P, AC090625.1, HMGB1P19, TCP11X3P, SOD1P1, SPHAR, METTL15P3, RP11-98D18.7, LUZP4P1, MTND6P24, RPL38P1, UBTFL5, RPSAP64
